Organism: Homo sapiens
Source: Human Phenotype Ontology gene annotations (part 2 of 2)
Further genes annotated only to more specific terms: 678

Genes with this phenotype in their diseases, continued:
- MT-TS2: MERRF (ORPHA:551, frequent)
- MTFMT (mitochondrial methionyl-tRNA formyltransferase): combined oxidative phosphorylation defect type 15 (OMIM:614947)
- MTHFR: Homocystinuria due to methylene tetrahydrofolate reductase deficiency (ORPHA:395, occasional)
- MTOR: Focal Cortical Dysplasia of Taylor (OMIM:607341)
- MTRFR: Combined oxidative phosphorylation defect type 7 (ORPHA:254930, frequent); hereditary spastic paraplegia 55 (OMIM:615035); Autosomal recessive spastic paraplegia type 55 (ORPHA:320375, occasional)
- MYH3: Autosomal recessive multiple pterygium syndrome (ORPHA:2990, occasional)
- MYO1H: Congenital central hypoventilation syndrome (ORPHA:661, occasional)
- NAGA: alpha-N-acetylgalactosaminidase deficiency type 2 (OMIM:609242)
- NAGS: Hyperammonemia due to N-acetylglutamate synthase deficiency (ORPHA:927, occasional); hyperammonemia due to N-acetylglutamate synthase deficiency (OMIM:237310)
- NEFH: Amyotrophic lateral sclerosis (ORPHA:803, frequent)
- NEFL: Charcot-Marie-Tooth disease type 1F (ORPHA:101085, occasional)
- NEK1: Amyotrophic lateral sclerosis (ORPHA:803, frequent)
- NF2 (NF2, moesin-ezrin-radixin like (MERLIN) tumor suppressor): Meningioma (ORPHA:2495, occasional)
- NFIA: brain malformations with or without urinary tract defects (OMIM:613735)
- NIN: Seckel syndrome (ORPHA:808, very frequent)
- NIT1 (nitrilase 1): brain small vessel disease 4 (OMIM:621313, 5/5)
- NKX6-2: spastic ataxia 8, autosomal recessive, with hypomyelinating leukodystrophy (OMIM:617560, 2/7)
- NOTCH2NLC: neuronal intranuclear inclusion disease (OMIM:603472, 18/41)
- NOTCH3: CADASIL (ORPHA:136, frequent); autosomal recessive cerebral arteriopathy with subcortical infarcts and leukoencephalopathy 1 (OMIM:621295, 2/2)
- NPHP1: Bardet-Biedl syndrome (ORPHA:110, frequent)
- NPRL2: Familial focal epilepsy with variable foci (ORPHA:98820, occasional)
- NPRL3: Familial focal epilepsy with variable foci (ORPHA:98820, occasional)
- NSD1 (nuclear receptor binding SET domain protein 1): Sotos syndrome (OMIM:117550, 1/1)
- NSMCE2: Seckel syndrome (ORPHA:808, very frequent)
- NUP107: Galloway-Mowat syndrome (ORPHA:2065, very frequent)
- NUP133 (nucleoporin 133): Galloway-Mowat syndrome (ORPHA:2065, very frequent)
- NUP85: Seckel syndrome (ORPHA:808, very frequent)
- OCRL: Dent disease type 2 (OMIM:300555)
- OPA1: Autosomal dominant optic atrophy, classic form (ORPHA:98673, very rare)
- OPA3 (outer mitochondrial membrane lipid metabolism regulator OPA3): 3-methylglutaconic aciduria type 3 (OMIM:258501)
- OPTN: Amyotrophic lateral sclerosis (ORPHA:803, frequent)
- OSGEP: Galloway-Mowat syndrome (ORPHA:2065, very frequent)
- PABPN1: Oculopharyngeal muscular dystrophy (ORPHA:270, very rare)
- PANK2: Atypical pantothenate kinase-associated neurodegeneration (ORPHA:216873, occasional); Classic pantothenate kinase-associated neurodegeneration (ORPHA:216866, frequent)
- PARK7: Young-onset Parkinson disease (ORPHA:2828, occasional)
- PCDH19: Dravet syndrome (ORPHA:33069, frequent)
- PCNT (pericentrin): Seckel syndrome (ORPHA:808, very frequent)
- PDCD10: Familial cerebral cavernous malformation (ORPHA:221061, occasional)
- PDGFB: basal ganglia calcification, idiopathic, 5 (OMIM:615483); Meningioma (ORPHA:2495, occasional)
- PEX1: Zellweger syndrome (ORPHA:912, very frequent)
- PEX10: Zellweger syndrome (ORPHA:912, very frequent)
- PEX11B: Zellweger syndrome (ORPHA:912, very frequent)
- PEX12 (peroxisomal biogenesis factor 12): Zellweger syndrome (ORPHA:912, very frequent)
- PEX13: Zellweger syndrome (ORPHA:912, very frequent)
- PEX14: Zellweger syndrome (ORPHA:912, very frequent)
- PEX16: Zellweger syndrome (ORPHA:912, very frequent)
- PEX19: Zellweger syndrome (ORPHA:912, very frequent)
- PEX2: Zellweger syndrome (ORPHA:912, very frequent)
- PEX26: Zellweger syndrome (ORPHA:912, very frequent)
- PEX3: Zellweger syndrome (ORPHA:912, very frequent)
- PEX5: Zellweger syndrome (ORPHA:912, very frequent)
- PEX6: Zellweger syndrome (ORPHA:912, very frequent)
- PFN1: Amyotrophic lateral sclerosis (ORPHA:803, frequent)
- PHOX2B: Congenital central hypoventilation syndrome (ORPHA:661, occasional)
- PI4KA: hereditary spastic paraplegia 84 (OMIM:619621, 1/2)
- PIGA: Epilepsy of infancy with migrating focal seizures (ORPHA:293181, very frequent)
- PIK3CA: Meningioma (ORPHA:2495, occasional); Familial cerebral cavernous malformation (ORPHA:221061, occasional)
- PINK1: Young-onset Parkinson disease (ORPHA:2828, occasional)
- PKHD1: Autosomal recessive polycystic kidney disease (ORPHA:731, very rare)
- PLAA: neurodevelopmental disorder with progressive microcephaly, spasticity, and brain anomalies (OMIM:617527, 8/8)
- PLCB1: Epilepsy of infancy with migrating focal seizures (ORPHA:293181, very frequent)
- PLK4: Seckel syndrome (ORPHA:808, very frequent)
- PLP1: Pelizaeus-Merzbacher disease, classic form (ORPHA:280219, frequent); Pelizaeus-Merzbacher spectrum disorder (OMIM:312080, very frequent)
- PMPCA: Autosomal recessive cerebelloparenchymal disorder type 3 (ORPHA:1170, frequent)
- PNKP: Ataxia-oculomotor apraxia type 4 (ORPHA:459033, frequent); ataxia - oculomotor apraxia type 4 (OMIM:616267, 7/10)
- PODXL: Young-onset Parkinson disease (ORPHA:2828, occasional)
- POLG: Recessive mitochondrial ataxia syndrome (ORPHA:94125, frequent); sensory ataxic neuropathy, dysarthria, and ophthalmoparesis (OMIM:607459); Autosomal dominant progressive external ophthalmoplegia (ORPHA:254892, very rare); 2 more
- POLG2 (DNA polymerase gamma 2, accessory subunit): Autosomal dominant progressive external ophthalmoplegia (ORPHA:254892, very rare)
- POMGNT1: Muscle-eye-brain disease (ORPHA:588, very frequent)
- POMT1: Muscle-eye-brain disease (ORPHA:588, very frequent)
- POMT2: Muscle-eye-brain disease (ORPHA:588, very frequent); POMT2-related limb-girdle muscular dystrophy R14 (ORPHA:206559, frequent)
- PORCN: Focal dermal hypoplasia (ORPHA:2092, frequent)
- PPIB: Autosomal dominant optic atrophy, classic form (ORPHA:98673, very rare)
- PPP2R2B (protein phosphatase 2 regulatory subunit Bbeta): Spinocerebellar ataxia type 12 (ORPHA:98762, occasional)
- PRDM8: early-onset Lafora body disease (OMIM:616640)
- PRKCG: Spinocerebellar ataxia type 14 (ORPHA:98763, occasional)
- PRKN: Young-onset Parkinson disease (ORPHA:2828, occasional)
- PRKRA: dystonia 16 (OMIM:612067, occasional)
- PRNP: Gerstmann-Straussler-Scheinker syndrome (ORPHA:356, very frequent); Fatal familial insomnia (ORPHA:466, frequent); Huntington disease-like 1 (ORPHA:157941, frequent); 1 more
- PRPH: Amyotrophic lateral sclerosis (ORPHA:803, frequent)
- PRRT2: Genetic epilepsy with febrile seizure plus (ORPHA:36387, occasional)
- PSEN2: Alzheimer disease 4 (OMIM:606889)
- PTEN: Cowden syndrome (ORPHA:201, frequent)
- PTPN22: Vogt-Koyanagi-Harada disease (ORPHA:3437, very frequent)
- RAB32: Parkinson disease 26, autosomal dominant, susceptibility to (OMIM:620923, 6/10)
- RAB3A: Spinocerebellar ataxia 52 (OMIM:621535, 1/4)
- RAI1: Smith-Magenis syndrome (ORPHA:819, frequent)
- RBBP8: Seckel syndrome (ORPHA:808, very frequent)
- RBM12: schizophrenia 19 (OMIM:617629, 4/26)
- RIN2: RIN2 syndrome (ORPHA:217335, frequent)
- RMRP: Cartilage-hair hypoplasia (ORPHA:175, occasional)
- RNASEH1: progressive external ophthalmoplegia with mitochondrial DNA deletions, autosomal recessive 2 (OMIM:616479, 1/4)
- ROBO3: Horizontal gaze palsy with progressive scoliosis (ORPHA:2744, frequent)
- RRM1: Autosomal recessive progressive external ophthalmoplegia (ORPHA:254886, very rare)
- RRM2B: Kearns-Sayre syndrome (ORPHA:480, occasional); Autosomal dominant progressive external ophthalmoplegia (ORPHA:254892, very rare)
- SAT1: Pediatric systemic lupus erythematosus (ORPHA:93552, very rare)
- SCAPER (S-phase cyclin A associated protein in the ER): Bardet-Biedl syndrome (ORPHA:110, frequent)
- SCLT1: Bardet-Biedl syndrome (ORPHA:110, frequent)
- SCN1A (sodium voltage-gated channel alpha subunit 1): Epilepsy of infancy with migrating focal seizures (ORPHA:293181, very frequent); Genetic epilepsy with febrile seizure plus (ORPHA:36387, occasional); Dravet syndrome (ORPHA:33069, frequent)
- SCN1B: Genetic epilepsy with febrile seizure plus (ORPHA:36387, occasional); Dravet syndrome (ORPHA:33069, frequent)
- SCN2A: Epilepsy of infancy with migrating focal seizures (ORPHA:293181, very frequent); Genetic epilepsy with febrile seizure plus (ORPHA:36387, occasional); Dravet syndrome (ORPHA:33069, frequent)
- SCN3A: Familial focal epilepsy with variable foci (ORPHA:98820, occasional)
- SCN9A: Genetic epilepsy with febrile seizure plus (ORPHA:36387, occasional); Dravet syndrome (ORPHA:33069, frequent)
- SDCCAG8: Bardet-Biedl syndrome (ORPHA:110, frequent); Bardet-Biedl syndrome 16 (OMIM:615993)
- SDHA: mitochondrial complex II deficiency, nuclear type 1 (OMIM:252011)
- SETD5: Distal deletion 3p syndrome (ORPHA:1620, very frequent)
- SIGMAR1: Juvenile amyotrophic lateral sclerosis (ORPHA:300605, occasional)
- SIM1: Obesity due to SIM1 deficiency (ORPHA:369873, very frequent)
- SKIC3 (SKI3 subunit of superkiller complex): trichohepatoenteric syndrome 1 (OMIM:222470)
- SLC12A5: Epilepsy of infancy with migrating focal seizures (ORPHA:293181, very frequent)
- SLC18A2: Brain dopamine-serotonin vesicular transport disease (ORPHA:352649, very frequent)
- SLC25A15 (solute carrier family 25 member 15): Hyperornithinemia-hyperammonemia-homocitrullinuria syndrome (ORPHA:415, very frequent)
- SLC25A22: Epilepsy of infancy with migrating focal seizures (ORPHA:293181, very frequent)
- SLC25A4: Autosomal dominant progressive external ophthalmoplegia (ORPHA:254892, very rare)
- SLC2A1: dystonia 9 (OMIM:601042)
- SLC32A1: Genetic epilepsy with febrile seizure plus (ORPHA:36387, occasional)
- SLC37A4: Glycogen storage disease due to glucose-6-phosphatase deficiency type Ib (ORPHA:79259, occasional)
- SLC7A7: Lysinuric protein intolerance (ORPHA:470, frequent)
- SMARCB1 (SWI/SNF related BAF chromatin remodeling complex subunit B1): Meningioma (ORPHA:2495, occasional)
- SMARCE1: Meningioma (ORPHA:2495, occasional)
- SMC1A: Cornelia de Lange syndrome 2 (OMIM:300590)
- SMC3: Cornelia de Lange syndrome 3 (OMIM:610759)
- SMO (smoothened, frizzled class receptor): Meningioma (ORPHA:2495, occasional)
- SNCA: Young-onset Parkinson disease (ORPHA:2828, occasional); Parkinsonian-pyramidal syndrome (ORPHA:171695, frequent)
- SNORD118: Leukoencephalopathy with calcifications and cysts (ORPHA:542310, frequent)
- SOD1: Amyotrophic lateral sclerosis (ORPHA:803, frequent)
- SORD: Juvenile amyotrophic lateral sclerosis (ORPHA:300605, occasional)
- SOST: sclerosteosis 1 (OMIM:269500)
- SPART: Autosomal recessive spastic paraplegia type 20 (ORPHA:101000, frequent)
- SPAST (spastin): Autosomal dominant spastic paraplegia type 4 (ORPHA:100985, occasional)
- SPG11: Juvenile amyotrophic lateral sclerosis (ORPHA:300605, occasional)
- SPG7 (SPG7 matrix AAA peptidase subunit, paraplegin): hereditary spastic paraplegia 7 (OMIM:607259); Primary lateral sclerosis (ORPHA:35689, occasional)
- SPP1: Pediatric systemic lupus erythematosus (ORPHA:93552, very rare)
- SPR: Dopa-responsive dystonia due to sepiapterin reductase deficiency (ORPHA:70594, frequent)
- SPRED1: Legius syndrome (ORPHA:137605, very rare)
- SPTBN1: developmental delay, impaired speech, and behavioral abnormalities (OMIM:619475, 2/29)
- SPTBN2 (spectrin beta, non-erythrocytic 2): spinocerebellar ataxia type 5 (OMIM:600224)
- SPTLC1: Juvenile amyotrophic lateral sclerosis (ORPHA:300605, occasional)
- SPTLC2: Juvenile amyotrophic lateral sclerosis (ORPHA:300605, occasional)
- SQSTM1: Amyotrophic lateral sclerosis (ORPHA:803, frequent); neurodegeneration with ataxia, dystonia, and gaze palsy, childhood-onset (OMIM:617145, 11/11)
- STARD7 (StAR related lipid transfer domain containing 7): epilepsy, familial adult myoclonic, 2 (OMIM:607876, occasional)
- STAT4: Pediatric systemic lupus erythematosus (ORPHA:93552, very rare)
- STUB1: autosomal recessive spinocerebellar ataxia 16 (OMIM:615768, 3/6); Autosomal recessive cerebellar ataxia due to STUB1 deficiency (ORPHA:412057, occasional)
- STX1B: Genetic epilepsy with febrile seizure plus (ORPHA:36387, occasional)
- SUFU: Meningioma (ORPHA:2495, occasional)
- SYNE1: Juvenile amyotrophic lateral sclerosis (ORPHA:300605, occasional)
- SYNJ1 (synaptojanin 1): Young-onset Parkinson disease (ORPHA:2828, occasional)
- TAF15: Amyotrophic lateral sclerosis (ORPHA:803, frequent)
- TARDBP: Juvenile amyotrophic lateral sclerosis (ORPHA:300605, occasional); Amyotrophic lateral sclerosis (ORPHA:803, frequent)
- TBC1D24: Epilepsy of infancy with migrating focal seizures (ORPHA:293181, very frequent)
- TBCK: TBCK-related encephalopathy-severe hypotonia-craniofacial dysmorphism syndrome (ORPHA:488632, occasional)
- TBK1: Amyotrophic lateral sclerosis (ORPHA:803, frequent)
- TERT: Meningioma (ORPHA:2495, occasional)
- THAP11: Spinocerebellar Ataxia 51 (OMIM:620947, 1/5)
- TK2: Autosomal recessive progressive external ophthalmoplegia (ORPHA:254886, very rare)
- TMEM240: Spinocerebellar ataxia type 21 (ORPHA:98773, frequent); spinocerebellar ataxia type 21 (OMIM:607454)
- TOP3A: Autosomal recessive progressive external ophthalmoplegia (ORPHA:254886, very rare)
- TP53: Papilloma of choroid plexus (ORPHA:2807, occasional)
- TP53RK (TP53 regulating kinase): Galloway-Mowat syndrome (ORPHA:2065, very frequent)
- TPRKB: Galloway-Mowat syndrome (ORPHA:2065, very frequent)
- TRAF7: Meningioma (ORPHA:2495, occasional)
- TRAIP: Seckel syndrome (ORPHA:808, very frequent)
- TRANK1: Kleine-Levin syndrome (ORPHA:33543, very frequent)
- TREM2 (triggering receptor expressed on myeloid cells 2): Amyotrophic lateral sclerosis (ORPHA:803, frequent)
- TREX1: Retinal vasculopathy with cerebral leukoencephalopathy and systemic manifestations (ORPHA:247691, frequent)
- TRIM32: Bardet-Biedl syndrome (ORPHA:110, frequent)
- TRMT2B: Juvenile amyotrophic lateral sclerosis (ORPHA:300605, occasional)
- TSC1: Focal Cortical Dysplasia of Taylor (OMIM:607341); Lymphangioleiomyomatosis (ORPHA:538, occasional)
- TSC2: Focal Cortical Dysplasia of Taylor (OMIM:607341); Lymphangioleiomyomatosis (ORPHA:538, occasional)
- TSFM: fatal mitochondrial disease due to combined oxidative phosphorylation defect type 3 (OMIM:610505)
- TTC19: mitochondrial complex III deficiency nuclear type 2 (OMIM:615157)
- TTC8: Bardet-Biedl syndrome (ORPHA:110, frequent)
- TUBB2B: Polymicrogyria due to TUBB2B mutation (ORPHA:300573, very frequent)
- TWNK: sensory ataxic neuropathy, dysarthria, and ophthalmoparesis (OMIM:607459); Autosomal dominant progressive external ophthalmoplegia (ORPHA:254892, very rare); Sensory ataxic neuropathy-dysarthria-ophthalmoparesis syndrome (ORPHA:70595, occasional)
- UBA1: Infantile-onset X-linked spinal muscular atrophy (ORPHA:1145, very rare)
- UBQLN2: Juvenile amyotrophic lateral sclerosis (ORPHA:300605, occasional); Amyotrophic lateral sclerosis (ORPHA:803, frequent)
- UCHL1: Young-onset Parkinson disease (ORPHA:2828, occasional)
- UNC13A: Amyotrophic lateral sclerosis (ORPHA:803, frequent)
- VAPB: Amyotrophic lateral sclerosis (ORPHA:803, frequent)
- VCP: Amyotrophic lateral sclerosis (ORPHA:803, frequent)
- VPS13C: Young-onset Parkinson disease (ORPHA:2828, occasional)
- VPS37A: hereditary spastic paraplegia 53 (OMIM:614898)
- WDPCP: Bardet-Biedl syndrome (ORPHA:110, frequent)
- WDR4: Galloway-Mowat syndrome (ORPHA:2065, very frequent)
- WDR73: Galloway-Mowat syndrome (ORPHA:2065, very frequent)
- XPA: Xeroderma pigmentosum (ORPHA:910, very frequent)
- XPC: Xeroderma pigmentosum (ORPHA:910, very frequent)
- XPR1: basal ganglia calcification, idiopathic, 6 (OMIM:616413)
- XRCC4: short stature, microcephaly, and endocrine dysfunction (OMIM:616541)
- YRDC: Galloway-Mowat syndrome (ORPHA:2065, very frequent)
- ZFYVE26: Kjellin syndrome (ORPHA:100996, frequent)

Genes in whose patients this phenotype was looked for and not seen (6):
- DARS2 : Charcot-Marie-tooth disease axonal type 2LL (OMIM:621485, 0/1)
- LAMP2 : Danon disease (OMIM:300257, 0/2)
- PNPT1 (polyribonucleotide nucleotidyltransferase 1): autosomal recessive nonsyndromic hearing loss 70 (OMIM:614934, 0/3)
- RRP12 : Idiopathic Basal Ganglia Calcification 11 (OMIM:621452, 0/1)
- SPG11 : amyotrophic lateral sclerosis type 5 (OMIM:602099, 0/23)
- VAPB : amyotrophic lateral sclerosis type 8 (OMIM:608627, 0/16)

Phenotype: Cognitive impairment
Abnormal cognition is characterized by deficits in thinking, reasoning, or remembering.
Identifier: HP:0100543
Synonyms: Abnormality of cognition; Cognitive abnormality; Cognitive defects; Cognitive deficits; Intellectual impairment
Parent terms: is a Abnormality of mental function
Child terms with annotated genes: Mental deterioration (398); Confusion (76); Memory impairment (167); Reduced attention regulation (571)
